Transcription factor: ZNF749 (zinc finger protein 749)
Species: Homo sapiens
Database: ChEA3 tissue library, adipose
Content: genes co-expressed with the factor in samples of this tissue

Co-expressed genes (300):
DDX31, AEN, ULBP3, TWNK, NIP7, UCK2, PPAT, URB2, ABCF2, DNAAF2, PDCD11, CCT3, TP53RK, KTI12, RAN, RPP40, TBL2, LARS2, RUVBL1, ALG2, ADO, IARS1, TNFRSF10B, LRRC59, IPO4,
INTS13, SRPRB, NANP, FANCB, KDM1A, POLR1B, RP11-598P20.3, FAM216A, ZNF239, DCAF13, POLR3D, FAF2, SMIM13, TARS1, ZNF229, SFXN1, ALDH18A1, SLC25A15, VAX2, PRMT6, NUDT11, URB1, MARS2, ABCE1, TTI1,
KLHL18, DHX37, CCT2, NOP2, TTLL12, SPINDOC, RPUSD2, MINAR1, PARS2, GTPBP4, GZF1, SRXN1, SNPH, RRP1, GNB1L, PANX1, SMG8, ZNF79, TSR1, ZNF771, POP1, OGFOD1, TIGD5, PPAN, CCDC134,
CTD-3138B18.4, METAP1, GJD3, TASOR2, TXLNA, SPATA31H1, CENPBD2P, SGMS2, RPL32P29, KBTBD6, ZBED4, SHMT2, TRAF4, NCS1, AHCY, POLR3B, PHF23, HPS6, PYCR3, ELK1, DDX49, ATAD3A, THG1L, PDSS1, GPSM1,
NUFIP1, HARBI1, MAK16, MINPP1, NIPA2, ST6GALNAC4, ZNF425, SLC16A1, ALG1, SSR3, ACTL10, MAP6D1, FAM86JP, ZNF668, ZFP69B, PINX1, SNRNP40, DPY19L1, SNAP47, TMEM185B, COPG1, CCNE1, FERMT1, ZNF286A, XPO5,
AP1S1, GALNT2, TRIM37, C1QBP, CENPN, ZMYND19, EMC1, NUDT4B, NUDT4P2, ARSJ, COA7, NCR3LG1, NOL6, CCT7, VANGL1, UTP18, ECE2, IPO7, EIF3B, ZNF132, MGAT2, RPN1, ASCC3, POLR1E, RP11-463D19.2,
ZNF324B, FBXW9, TOMM34, DEPDC7, TLCD3A, AMD1, AARS2, RPS19, NUP35, CCDC78, PELO, SEC61A1, TMEM177, NME1, CHST10, ZNF35, GTF3C4, RAP1GDS1, NACC1, HIF1A, BLOC1S4, DDX20, SEC23A, CBX8, NTAQ1,
PDIA6, LRRC8E, POPDC3, TRIM32, VPS18, MAPK6, BZW2, UBASH3B, GNPNAT1, UFSP1, SAMD15, P4HA1, RARS1, ZNF497, GCAT, MORF4L2, TFB1M, GRWD1, TLCD1, NOP16, NAT14, XXYLT1, TTI2, MRGBP, RP11-529K1.3,
TBCC, TMX2P1, LRRC41, BZW1P2, ZNF8-ERVK3-1, DDX21, NSF, NCDN, JPT1, SERPINH1, NAB2, PPP1R14B, RRP1B, YARS2, YARS1, FAS, ELOVL4, MCTS2, PRDX4, SLC35B2, MFAP3, BAG2, PCDHGB4, BOP1, NF2,
ZSCAN23, IPPK, POLH, B3GALT6, JMJD4, EPRS1, DPCD, RRP9, CCDC138, FASTKD5, NIPSNAP1, RCC1, NXT1, VEPH1, WDCP, FAM53A, CLP1, DIABLO, PTPN1, GTF3C1, ZSWIM3, GLIS3, LRRC42, WARS2, SARS1,
ARMC6, SESN2, CANT1, GPR39, WDR4, PYCR1, MSL3B, SEPTIN9, TRAF7, TIGAR, DDX28, FAM86C1P, NOP14, SLC1A1, NOC2L, PIGN, GART, RRS1, ADSL, DPP3, RNF40, ZNF416, H2BC12L, COPB1, RTL6,
SENP8, NCLN, YRDC, ALKBH1, PITRM1, SPTY2D1, TMEFF1, PARPBP, RUVBL2, ZW10, CARNMT1, FSBP, MTFP1, ATG16L1, MRPS30, UBFD1, MRM1, CAPRIN1, COPB2, NSFP1, SEC13, SHLD3, AP2S1, PGAM1, CHSY3
